potassium ion transmembrane transporter activity
Schizosaccharomyces pombe, Gene Ontology annotations

Enables the transfer of potassium ions (K+) from one side of a membrane to the other.

Identifier: GO:0015079
Synonyms: potassium transporter activity
Parent terms: is a metal ion transmembrane transporter activity
Child terms with annotated genes: P-type potassium transmembrane transporter activity (1); potassium:chloride symporter activity (1); solute:potassium antiporter activity (2); high-affinity potassium ion transmembrane transporter activity (2)
Aspect: molecular function
Evidence codes: IDA direct assay; IEA electronic annotation; IGI genetic interaction

Genes annotated directly (2):
- trk1 (plasma membrane potassium ion transmembrane transporter Trk1): enables, IGI with SGD:S000003665 PMID:7642145; IDA PMID:9139127; IEA
- trk2 (plasma membrane potassium ion transmembrane transporter Trk2): enables, IEA

Further genes annotated to more specific terms (4):
- vhc1 (vacuolar membrane cation-chloride cotransporter Vhc1)
- SPOM_SPAC15A10.06 (CPA1 sodium ion/proton antiporter)
- cta3 (P-type calcium transport ATPase Cta3)
- kha1 (potassium ion/proton antiporter Kha1)
